Organism: Homo sapiens
Source: Human Phenotype Ontology gene annotations

Genes with this phenotype in their diseases (4):
- AIP (AHR interacting HSP90 co-chaperone): Prolactinoma (ORPHA:2965, occasional)
- CDH23 (cadherin related 23): TSH-secreting pituitary adenoma (ORPHA:91347, occasional); Prolactinoma (ORPHA:2965, occasional)
- MEN1 (menin 1): Prolactinoma (ORPHA:2965, occasional)
- BAP1 (BRCA1 associated deubiquitinase 1): Pleural mesothelioma (ORPHA:50251, occasional)

Phenotype: Fourth cranial nerve palsy
Paralysis of the fourth cranial (trochlear) nerve manifested as weakness of the superior oblique muscle which causes vertical diplopia that is maximal when the affected eye is adducted and directed inferiorly.
Identifier: HP:0007011
Synonyms: Trochlear nerve palsy
Parent terms: is a Cranial nerve paralysis
